Set: filopodium tip
Species: Homo sapiens
Database: Harmonizome dataset COMPARTMENTS Text-mining Protein Localization Evidence Scores
Description: The end of a filopodium distal to the body of the cell. (Gene Ontology, GO_0032433)
Set type: cellular component
Association: protein-cellular component associations from automated text-mining of biomedical literature
Measurement: association by text-mining

Genes (45):
MYO3B, MYO3A, VASP, FMNL1, MYO10, FMNL3, FMNL2, FMN1, TWF2, ESPN, DIAPH3, FZD3, PACSIN2, NTN1, ICAM5, WHRN, FSCN3, FSCN2, PACSIN1, MYO15A, CDC42, DCC, A1BG, FAT1, DVL2,
PCDH11Y, PCDH11X, FSCN1, RAPGEF1, FZD1, WASL, CELSR3, DVL1, MYO7A, SRC, TYK2, WNT5A, MCF2, ZYX, VAV1, ARF6, RAC3, RAC1, CTTN, PFN4
